Compounds and their targets, Probes & Drugs
Organism: Homo sapiens

PD233776: FTL (biochemical pActivity 5.25); LMNA (biochemical pActivity 7.35)
PD231837: FTL (biochemical pActivity 5.25); MAPT (biochemical pActivity 4.35)
PD230022: FTL (biochemical pActivity 5.25); MAPT (biochemical pActivity 5.72)
WAY-623687: FTL (biochemical pActivity 5.3); SMN1 (biochemical pActivity 5.45)
PD226283: FTL (biochemical pActivity 5.35)
PD228907: FTL (biochemical pActivity 5.35)
PD229973: FTL (biochemical pActivity 5.4)
PD225845: FTL (biochemical pActivity 5.45)
PD226959: FTL (biochemical pActivity 5.45)
PD227991: FTL (biochemical pActivity 5.45)
WAY-332376: FTL (biochemical pActivity 5.45); AMPC (biochemical pActivity 5.05)
PD230635: FTL (biochemical pActivity 5.45); AMPC (biochemical pActivity 5.45)
PD230092: FTL (biochemical pActivity 5.45); MAPT (biochemical pActivity 5.65); TP53 (biochemical pActivity 5.0)
PD228446: FTL (biochemical pActivity 5.45); TP53 (biochemical pActivity 5.0); POLB (biochemical pActivity 6.1)
WAY-346329: FTL (biochemical pActivity 5.5)
PD232085: FTL (biochemical pActivity 5.5)
PD232773: FTL (biochemical pActivity 5.5)
PD148275: FTL (biochemical pActivity 5.5); POLB (biochemical pActivity 4.05)
PD232452: FTL (biochemical pActivity 5.55)
PD232291: FTL (biochemical pActivity 5.6); MAPT (biochemical pActivity 5.25); GAA (biochemical pActivity 5.2)
PD228891: FTL (biochemical pActivity 5.7); POLB (biochemical pActivity 5.05); LMNA (biochemical pActivity 7.05)
PD226320: FTL (biochemical pActivity 5.85); POLB (biochemical pActivity 4.05)
PD232111: FTL (biochemical pActivity 5.9)
PD232157: FTL (biochemical pActivity 5.9); TP53 (biochemical pActivity 4.55); MAPT (biochemical pActivity 4.93)
PD232064: FTL (biochemical pActivity 5.95)
PD232672: FTL (biochemical pActivity 5.95); TP53 (biochemical pActivity 6.8); RXFP1 (biochemical pActivity 5.2)
PD228193: FTL (biochemical pActivity 6.05)
PD229546: FTL (biochemical pActivity 6.05)
PD231013: FTL (biochemical pActivity 6.05)
PD232198: FTL (biochemical pActivity 6.05)
PD233442: FTL (biochemical pActivity 6.05)
PD230720: FTL (biochemical pActivity 6.05); LMNA (biochemical pActivity 5.15)
PD227063: FTL (biochemical pActivity 6.05); MAPT (biochemical pActivity 5.0)
PD233558: FTL (biochemical pActivity 6.05); TP53 (biochemical pActivity 4.9)
PD230886: FTL (biochemical pActivity 6.1)
PD227122: FTL (biochemical pActivity 6.1); AMPC (biochemical pActivity 6.2)
PD231983: FTL (biochemical pActivity 6.1); MAPT (biochemical pActivity 4.7)
PD232314: FTL (biochemical pActivity 6.5)
PD227936: FTL (biochemical pActivity 6.55); GAA (biochemical pActivity 6.2)
PD193178: FTL (inhibitor; covalent)
